chr25 1538381 1578357
Gallus gallus, miEAA, miRBase Cluster precursor

microRNAs (2):
gga-mir-12251 gga-mir-9-4
